GO term: colanic acid biosynthetic process
Species: Escherichia coli K-12
Database: Gene Ontology annotations
Description: The chemical reactions and pathways resulting in the formation of colanic acid, a capsular bacterial polysaccharide.
Identifier: GO:0009242
Synonyms: colanic acid anabolism; colanic acid biosynthesis; colanic acid formation; colanic acid synthesis; M antigen biosynthesis; M antigen biosynthetic process
Parent terms: is a macromolecule biosynthetic process; is a colanic acid metabolic process; is a carbohydrate derivative biosynthetic process
Aspect: biological process
Evidence codes: IBA biological aspect of ancestor; IDA direct assay; IEA electronic annotation; IEP expression pattern; IGC genomic context; IMP mutant phenotype

Genes annotated directly (20):
- cpsB (mannose-1-phosphate guanylyltransferase): acts upstream of or within, IMP PMID:6090411
- wzc (protein-tyrosine kinase Wzc): acts upstream of or within, IMP PMID:11090276
- wcaB (colanic acid biosynthesis acetyltransferase WcaB): acts upstream of or within, IDA PMID:30821147; IGC PMID:8759852
- galU (UTP--glucose-1-phosphate uridylyltransferase): acts upstream of or within, IMP PMID:1320618
- fcl (GDP-L-fucose synthase): involved in, IEA
- mcbA (DUF1471 domain-containing protein McbA): acts upstream of or within, IMP PMID:18309357
- wzxC (colanic acid repeat unit flippase): acts upstream of or within, IMP PMID:29907971; IGC PMID:8759852
- wcaF (colanic acid biosynthesis acetyltransferase WcaF): acts upstream of or within, IMP PMID:10852895; IGC PMID:8759852
- ypdI (colanic acid synthesis putative lipoprotein YpdI): acts upstream of or within, IMP PMID:15183873
- wcaJ (UDP-glucose:undecaprenyl-phosphate glucose-1-phosphate transferase): acts upstream of or within, IMP PMID:22408159 | involved in, IBA; IEA
- wzb (protein-tyrosine phosphatase): acts upstream of or within, IMP PMID:11090276
- wcaI (colanic acid biosynthesis fucosyltransferase WcaI): involved in, IGC PMID:8759852
- wcaK (colanic acid biosynthesis pyruvyl transferase WcaK): acts upstream of or within, IDA PMID:34159784
- manA (mannose-6-phosphate isomerase): acts upstream of or within, IMP PMID:4862193
- galE (UDP-glucose 4-epimerase): acts upstream of or within, IMP PMID:14060648; IEP PMID:14124321
- wcaE (GDP-Fuc:2/3-O-Ac-alpha-L-Fuc-(1->3)-alpha-D-Glc-PP-Und alpha-(1,4)-fucosyltransferase): acts upstream of or within, IGC PMID:8759852
- gmd (GDP-mannose 4,6-dehydratase): involved in, IEA
- wcaA (UDP-glucuronate:2-O-Ac-beta-D-Gal-(1->3)-alpha-L-Fuc-(1->4)-2/3-O-Ac-alpha-L-Fuc-(1->3)-beta-D-Glc-PP-Und beta-(1,3)-glucuronosyltransferase): acts upstream of or within, IDA PMID:30821147; IGC PMID:8759852
- ugd (UDP-glucose 6-dehydrogenase): acts upstream of or within, IDA PMID:18725960
- wcaC (colanic acid biosynthesis galactosyltransferase WcaC): acts upstream of or within, IGC PMID:8759852
